# decreased mitotic microtubule nucleation

Organism: Schizosaccharomyces pombe
Source: PomBase single-locus phenotype annotations

A cellular process phenotype observed in the vegetative growth phase of the life cycle in which nucleation of microtubules from one or more microtubule organizing centers (MTOCs) occurs to a lesser extent than normal during mitosis.

Genes whose perturbation gives this phenotype (4):
- alp14 (microtubule polymerase alp14): alp14-26 (amino_acid_mutation, Not assayed or wild type, microscopy) PMID:31618856
- alp16 (gamma tubulin complex GCP6 subunit Alp16): alp16delta (deletion, microscopy) PMID:27053664
- gfh1 (gamma tubulin complex GCP4 subunit Gfh1): gfh1delta (deletion, microscopy) PMID:27053664
- mod21 (gamma tubulin complex GCP5 subunit Mod21): mod21delta (deletion, microscopy) PMID:27053664

Further genes annotated to more specific terms (1):
pcp1

Identifier: FYPO:0006336
Synonyms: decreased microtubule nucleation by microtubule organizing center during mitosis; decreased microtubule nucleation during mitosis; decreased mitotic microtubule nucleation during vegetative growth; reduced mitotic microtubule nucleation
Parent terms: is a decreased microtubule nucleation during vegetative growth
Child terms with annotated genes: decreased mitotic spindle microtubule nucleation from spindle pole body (1)
